CTCF_Caco-2_hg19_1 (part 3 of 4)
Homo sapiens, Harmonizome dataset ENCODE Transcription Factor Binding Site Profiles

Set type: transcription factor binding site profile
Association: gene-transcription factor binding site profile associations by binding of transcription factor near transcription start site of gene in cell line
Measurement: transcription factor DNA-binding by ChIP-seq

Genes, continued:
MIR3912, MIR3913-1, MIR3913-2, MIR3917, MIR3925, MIR3935, MIR3936HG, MIR3939, MIR3940, MIR3960, MIR423, MIR425, MIR4253, MIR4291, MIR4295, MIR432, MIR4322, MIR4323, MIR4434, MIR4439, MIR4440, MIR4443, MIR4465, MIR4472-2, MIR4483,
MIR4488, MIR449A, MIR449B, MIR449C, MIR4500HG, MIR4505, MIR4513, MIR4514, MIR4521, MIR4522, MIR4530, MIR4531, MIR4536-1, MIR4633, MIR4638, MIR4643, MIR4645, MIR4647, MIR4649, MIR4651, MIR4652, MIR4653, MIR4664, MIR4672, MIR4674,
MIR4677, MIR4678, MIR4683, MIR4686, MIR4687, MIR4690, MIR4695, MIR4709, MIR4712, MIR4724, MIR4734, MIR4738, MIR4739, MIR4740, MIR4741, MIR4754, MIR4757, MIR4761, MIR4767, MIR4769, MIR4779, MIR4782, MIR4783, MIR4784, MIR4785,
MIR4787, MIR4797, MIR484, MIR499A, MIR499B, MIR518C, MIR520C, MIR526A1, MIR548A2, MIR548Q, MIR548W, MIR564, MIR567, MIR578, MIR589, MIR601, MIR611, MIR614, MIR615, MIR618, MIR630, MIR632, MIR636, MIR638, MIR646HG,
MIR663A, MIR663B, MIR7-2, MIR708, MIR759, MIR760, MIR762, MIR769, MIR770, MIR885, MIR9-1, MIR9-2HG, MIR92B, MIR93, MIR937, MIR938, MIR99B, MIRLET7BHG, MIRLET7E, MIRLET7I, MIS18A, MIS18BP1, MISO1, MITD1, MITF,
MIX23, MIXL1, MKKS, MKNK1, MKNK2, MKS1, MKX, MLEC, MLF2, MLH1, MLKL, MLLT1, MLLT10, MLLT10P1, MLLT11, MLLT3, MLLT6, MLNR, MLST8, MLX, MLYCD, MMAA, MMACHC, MMD2, MMP10,
MMP11, MMP14, MMP15, MMS19, MNAT1, MND1, MNMIP1, MOAP1, MOB1A, MOB1B, MOB3A, MOB3B, MOCOS, MOCS1, MOCS2, MOCS3, MOGAT1, MOGAT3, MOGS, MON1A, MON1B, MON2, MORC2, MORC2-AS1, MORC4,
MORF4L1, MORF4L2, MORN3, MORN4, MORN5, MOSMO, MOSPD3, MOV10, MOXD1, MPC1, MPDU1, MPHOSPH8, MPLKIP, MPND, MPP2, MPP3, MPPED2, MPST, MPV17, MPV17L, MPV17L2, MPZL1, MPZL2, MPZL3, MRAS,
MRC2, MRE11, MREG, MRFAP1L1, MRGPRF, MRGPRG, MRGPRG-AS1, MRGPRX2, MRGPRX4, MRM1, MRM2, MRM3, MRNIP, MROH8, MRPL1, MRPL10, MRPL11, MRPL12, MRPL13, MRPL14, MRPL16, MRPL17, MRPL19, MRPL20, MRPL21,
MRPL23, MRPL30, MRPL34, MRPL35, MRPL36, MRPL38, MRPL39, MRPL4, MRPL40, MRPL41, MRPL42, MRPL44, MRPL48, MRPL51, MRPL52, MRPL53, MRPL54, MRPL55, MRPL57, MRPL58, MRPS12, MRPS16, MRPS18C, MRPS2, MRPS26,
MRPS27, MRPS28, MRPS30, MRPS31, MRPS33, MRPS34, MRPS5, MRPS6, MRPS7, MRRF, MRS2, MS4A15, MS4A6E, MS4A8, MSANTD1, MSANTD2, MSANTD3, MSANTD4, MSH2, MSH3, MSH6, MSI1, MSL1, MSL2, MSL3,
MSRB1, MSRB2, MSRB3, MST1, MST1P2, MST1R, MSX1, MSX2, MT1F, MT1IP, MTA2, MTARC1, MTBP, MTCH2, MTCL1, MTDH, MTERF1, MTF1, MTF2, MTFMT, MTFP1, MTFR1, MTFR1L, MTG1, MTG2,
MTHFD1L, MTHFD2, MTHFS, MTHFSD, MTIF2, MTIF3, MTMR11, MTMR2, MTMR3, MTMR4, MTMR6, MTMR9, MTMR9LP, MTNAP1, MTNR1A, MTO1, MTOR, MTRES1, MTRNR2L1, MTSS1, MTSS2, MTTP, MTUS1, MTX1, MTX2,
MUC1, MUCL1, MUCL3, MUM1, MUS81, MUTYH, MVB12A, MVB12B, MVD, MVP, MX2, MXD1, MXD3, MXI1, MYB, MYBL1, MYBL2, MYBPC2, MYC, MYCBP2, MYCBPAP, MYCL, MYCN, MYCNOS, MYD88,
MYEOV, MYG1, MYH10, MYH11, MYH14, MYH16, MYH7, MYH7B, MYL12A, MYL12B, MYL6, MYL6B, MYL9, MYLIP, MYLK-AS1, MYLK4, MYMK, MYNN, MYO15B, MYO18A, MYO19, MYO1B, MYO1D, MYO1F, MYO1H,
MYO5A, MYO5B, MYO7A, MYO9A, MYOCD, MYOF, MYOG, MYOM3, MYORG, MYOZ2, MYPOP, MYRF, MYRIP, MYSM1, MYZAP, MZF1, MZT1, MZT2A, MZT2B, N4BP1, N4BP2, N4BP2L2, N4BP3, NAA15, NAA16,
NAA20, NAA30, NAA38, NAA40, NAA50, NAA60, NAA80, NAAA, NAB2, NABP2, NADK, NADK2, NADSYN1, NAE1, NAGA, NAGK, NAGPA, NAGS, NAIF1, NALF2, NAMPT, NANOS1, NANOS2, NANP, NANS,
NAP1L1, NAPA, NAPB, NARF, NAT10, NAT16, NAXD, NBEA, NBL1, NBN, NBPF1, NBPF10, NBR1, NBR2, NCALD, NCAM2, NCAPD2, NCAPD3, NCAPG2, NCAPH, NCBP1, NCBP2, NCBP3, NCEH1, NCK1,
NCK2, NCKAP1, NCKAP5, NCKIPSD, NCMAP, NCOA2, NCOA3, NCOA4, NCOA5, NCOA6, NCOA7, NCOR1, NCOR2, NCR2, NCR3LG1, NDC1, NDC80, NDE1, NDFIP1, NDFIP2, NDNF, NDRG1, NDRG3, NDRG4, NDST2,
NDST3, NDUFA13, NDUFA2, NDUFA6, NDUFA8, NDUFAB1, NDUFAF1, NDUFAF3, NDUFAF4, NDUFAF5, NDUFAF6, NDUFB1, NDUFB10, NDUFB11, NDUFB2, NDUFB3, NDUFB6, NDUFB7, NDUFB9, NDUFC1, NDUFC2, NDUFC2-KCTD14, NDUFS6, NDUFS8, NDUFV1,
NDUFV2, NEAT1, NEBL, NECAB2, NECAB3, NECAP2, NECTIN1, NECTIN2, NECTIN4, NEDD1, NEDD4, NEDD4L, NEGR1, NEIL1, NEK1, NEK2, NEK4, NEK5, NEK6, NEK7, NEK8, NEK9, NELFA, NELFCD, NEMF,
NEO1, NES, NETO2, NEU1, NEU3, NEURL1, NEURL1B, NEURL2, NEURL3, NEXMIF, NFASC, NFAT5, NFATC1, NFATC2, NFATC3, NFATC4, NFE2, NFE2L1, NFE2L2, NFE2L3, NFIL3, NFKB2, NFKBIA, NFKBIE, NFKBIL1,
NFS1, NFU1, NFXL1, NFYA, NFYB, NGDN, NGFR, NGLY1, NHEJ1, NHERF1, NHERF2, NHERF4, NHLRC1, NHLRC2, NHLRC3, NHS, NHSL1, NHSL1-AS1, NHSL3, NIBAN1, NIBAN2, NICN1, NID1, NID2, NIF3L1,
NIFK, NINJ1, NIP7, NIPA1, NIPA2, NIPAL1, NIPAL3, NIPAL4, NIPBL, NIPSNAP2, NIPSNAP3A, NIPSNAP3B, NIT1, NKAIN2, NKAPD1, NKD1, NKD2, NKIRAS1, NKIRAS2, NKTR, NKX1-2, NKX2-1, NKX2-8, NKX3-1, NLE1,
NLN, NLRP6, NLRX1, NMB, NME1, NME1-NME2, NME2, NME3, NME6, NME9, NMI, NMNAT1, NMNAT2, NMNAT3, NMRAL1, NMRAL2P, NMT2, NMU, NOA1, NOAZFP, NOB1, NOC3L, NOCT, NOD1, NODAL,
NOG, NOL10, NOL11, NOL3, NOL4, NOL4L, NOL7, NOL9, NOM1, NONO, NOP10, NOP14, NOP2, NOP53, NOP9, NOSIP, NOTCH1, NOTCH2, NOTCH2NLA, NOTUM, NOXA1, NPAS2, NPAT, NPC1, NPC2,
NPDC1, NPFF, NPHP3, NPHP3-ACAD11, NPHP3-AS1, NPHP4, NPHS1, NPM1, NPNT, NPPA-AS1, NPPB, NPPC, NPR1, NPR2, NPR3, NPRL2, NPTN, NPTX1, NPTXR, NPY1R, NQO2, NR0B2, NR1H3, NR1I2, NR2C1,
NR2C2, NR2C2AP, NR2E1, NR2F1, NR2F2, NR4A1, NR4A2, NR4A3, NR5A2, NR6A1, NRARP, NRBF2, NRBP1, NRCAM, NRDE2, NRF1, NRG2, NRGN, NRN1, NRN1L, NRP1, NRSN2, NRTN, NRXN2, NSA2,
NSFL1C, NSG2, NSL1, NSMCE1, NSMCE4A, NSRP1, NSUN2, NSUN4, NSUN6, NT5C, NT5C1A, NT5DC1, NT5DC2, NT5DC3, NT5E, NTAN1, NTAQ1, NTF3, NTF4, NTHL1, NTMT1, NTN4, NTPCR, NTRK1, NTRK2,
NTRK3, NTS, NTSR1, NUAK2, NUB1, NUBP2, NUCB1, NUCB2, NUCKS1, NUCLEOLIN, NUDCD2, NUDCD3, NUDT1, NUDT12, NUDT13, NUDT15, NUDT16, NUDT16L1, NUDT17, NUDT18, NUDT19, NUDT22, NUDT3, NUDT5, NUDT7,
NUDT8, NUDT9, NUFIP1, NUFIP2, NUGGC, NUMA1, NUMB, NUMBL, NUP107, NUP153, NUP160, NUP205, NUP210, NUP210P1, NUP37, NUP43, NUP50, NUP93, NUP98, NUS1, NUSAP1, NXF1, NXN, NXNL2, NXPH1,
NXPH3, NXPH4, NXT1, NYAP1, OAF, OARD1, OAS3, OAT, OC90, OCA2, OCIAD2, OCLN, OCRL, ODAD1, ODAD3, ODAD4, ODAPH, ODC1, ODF2, ODR4, OFD1, OGA, OGDHL, OGFOD3, OGFR,
OGFRL1, OGG1, OIP5, OLA1, OLFML2A, OLFML2B, OLFML3, OMA1, OMP, OPA1, OPN5, OPRL1, OPTN, OR1G1, OR2A14, OR2A25, OR2C3, OR2D2, OR2K2, OR2L13, OR2T1, OR3A4P, OR4N2, OR4N4, OR4N5,
OR4S1, OR51I1, OR51I2, OR51M1, OR51Q1, ORAI1, ORC1, ORC2, ORC4, ORC6, ORMDL3, OS9, OSBPL10, OSBPL2, OSBPL3, OSBPL6, OSBPL7, OSBPL8, OSER1, OSGEPL1, OSGIN1, OSR1, OST4, OSTC, OSTCP1,
OTOP2, OTOP3, OTOR, OTUD1, OTUD3, OTUD4, OTUD6B, OTUD7B, OTULIN, OTULINL, OTX1, OVCA2, OVOL1, OVOL2, OXGR1, OXLD1, OXR1, OXSM, OXSR1, OXTR, P2RX4, P2RY1, P2RY11, P2RY13, P2RY2,
P3H1, P3H2, P3H3, P3H4, P4HA1, P4HA2, P4HA3, P4HB, P4HTM, PA2G4, PABPC1, PABPC1L, PABPC4, PACC1, PACS1, PACSIN3, PADI2, PADI6, PAF1, PAFAH1B1, PAFAH1B2, PAFAH2, PAG1, PAGR1, PAH,
PAICS, PAIP1, PAIP2, PAIP2B, PAK1, PAK1IP1, PAK4, PAK5, PAK6, PAK6-AS1, PALD1, PALM, PALM2AKAP2, PALS1, PAM16, PAN2, PAN3, PAN3-AS1, PANK2, PANX1, PAOX, PAPLN, PAPOLA, PAPPA, PAPSS1,
PAPSS2, PAQR4, PAQR8, PARD3, PARD6B, PARD6G, PARK7, PARL, PARM1, PARP1, PARP14, PARP16, PARP3, PARP4, PARP6, PARPBP, PARS2, PARVA, PASK, PATL1, PATZ1, PAWR, PAX2, PAX5, PAX9,
PAXBP1, PBK, PBLD, PBXIP1, PC, PCBD1, PCBD2, PCBP1, PCBP1-AS1, PCBP2, PCBP3, PCBP4, PCCB, PCDH1, PCDH12, PCDH15, PCDHA2, PCDHA8, PCDHB10, PCDHB14, PCDHB7, PCDHB9, PCDHGA1, PCDHGA10, PCDHGA2,
PCDHGA3, PCDHGA4, PCDHGA6, PCDHGA8, PCDHGA9, PCDHGB1, PCDHGB2, PCDHGB5, PCF11, PCGEM1, PCGF1, PCGF2, PCGF5, PCGF6, PCID2, PCIF1, PCK2, PCM1, PCMTD1, PCMTD2, PCNA, PCNP, PCNT, PCNX1, PCNX3,
PCNX4, PCOLCE2, PCOTH, PCP4, PCSK1, PCSK4, PCSK5, PCSK6, PCSK7, PCTP, PCYT2, PDCD1, PDCD11, PDCD4, PDCD6, PDCD6IP, PDCL3, PDE10A, PDE11A, PDE12, PDE3A, PDE3B, PDE4A, PDE5A, PDE8A,
PDE9A, PDF, PDGFA, PDGFB, PDGFC, PDGFRA, PDGFRB, PDGFRL, PDHX, PDIA4, PDIA6, PDK2, PDLIM1, PDLIM2, PDLIM7, PDRG1, PDS5A, PDS5B, PDSS2, PDX1, PDXDC1, PDXDC2P-NPIPB14P, PDXK, PDZD7, PDZD8,
PDZD9, PDZK1, PDZRN3, PEAK1, PEAR1, PEBP4, PEDS1, PEDS1-UBE2V1, PEG10, PELI1, PELI2, PELI3, PELO, PEMT, PEPD, PER2, PER3, PERP, PES1, PEX1, PEX10, PEX11A, PEX14, PEX2, PEX26,
PEX3, PEX5, PEX7, PFDN2, PFDN4, PFKFB2, PFKFB4, PFKL, PFKM, PFKP, PFN2, PFN4, PGAM1, PGAM5, PGAP2, PGAP3, PGAP4, PGBD2, PGCKA1, PGF, PGGHG, PGLS, PGLYRP2, PGLYRP4, PGM1,
PGM2, PGM2L1, PGM3, PGPEP1, PGR, PGRMC2, PHACTR3, PHACTR4, PHAX, PHB1, PHB2, PHC1, PHC3, PHETA1, PHETA2, PHF19, PHF20, PHF7, PHKA2, PHKB, PHKG1, PHLDA1, PHLDA2, PHLDB1, PHLDB3,
PHLPP1, PHOSPHO1, PHOSPHO2, PHOSPHO2-KLHL23, PHTF2, PHYHD1, PHYHIP, PHYHIPL, PHYKPL, PI4K2A, PI4K2B, PIAS1, PIAS3, PIAS4, PIBF1, PICALM, PICK1, PIERCE1, PIEZO1, PIF1, PIGB, PIGC, PIGF, PIGH, PIGK,
PIGL, PIGO, PIGP, PIGS, PIGT, PIGU, PIGV, PIGW, PIGY, PIGZ, PIH1D1, PIH1D2, PIK3AP1, PIK3CA, PIK3IP1, PIK3R1, PIK3R2, PIKFYVE, PILRA, PILRB, PIM1, PIM2, PIM3, PIN1, PINK1,
PINX1, PIP4K2A, PIP4P2, PIP5K1A, PIP5K1B, PIP5K1C, PIP5KL1, PIPOX, PIR, PIR-FIGF, PISD, PITPNA, PITPNC1, PITPNM1, PITX3, PIWIL3, PJA2, PJVK, PKHD1, PKHD1L1, PKIG, PKM, PKN1, PKN2, PKN3,
PKNOX2, PKP2, PKP3, PKP4, PLA2G12B, PLA2G2E, PLA2G7, PLAA, PLAAT2, PLAGL1, PLAGL2, PLAU, PLAUR, PLBD1, PLBD2, PLCB1, PLCB2, PLCB3, PLCD3, PLCE1, PLCG1, PLCG2, PLCL1, PLCXD2, PLD1,
PLD5, PLD6, PLEC, PLEKHA2, PLEKHA3, PLEKHA5, PLEKHA6, PLEKHA7, PLEKHA8, PLEKHA8P1, PLEKHB2, PLEKHF1, PLEKHG1, PLEKHG2, PLEKHG4, PLEKHG6, PLEKHG7, PLEKHH3, PLEKHJ1, PLEKHM1P1, PLEKHO2, PLGRKT, PLIN5, PLK1, PLK2,
PLK3, PLK4, PLLP, PLOD2, PLOD3, PLPP1, PLPP3, PLPP5, PLPP6, PLPPR1, PLRG1, PLS1, PLSCR3, PLXDC1, PLXNA2, PLXNA4, PLXNB1, PLXNB3, PLXNC1, PMEPA1, PMM2, PMPCB, PMS2, PMS2P1, PMS2P4,
PMS2P5, PMVK, PNISR, PNKD, PNKP, PNMT, PNO1, PNOC, PNPLA2, PNPLA3, PNPLA4, PNPLA6, PNPLA7, PNPO, PNRC1, PNRC2, POC1A, POC1B, POC1B-GALNT4, POFUT1, POFUT3, POFUT4, POGK, POGLUT1, POGLUT2,
POGLUT3, POGZ, POLA1, POLD3, POLD4, POLDIP2, POLDIP3, POLE2, POLE4, POLG2, POLH, POLI, POLM, POLQ, POLR1A, POLR1B, POLR1D, POLR1E, POLR1F, POLR1G, POLR1H, POLR2A, POLR2B, POLR2C, POLR2D,
POLR2F, POLR2G, POLR2H, POLR2I, POLR2J, POLR2J3, POLR2J4, POLR2L, POLR3A, POLR3B, POLR3E, POLR3G, POLR3GL, POLR3H, POLR3K, POLRMT, POM121, POM121L2, POMC, POMK, POMP, POMT2, PON3, POP1, POP7,
POPDC1, POPDC1-AS1, POR, POU2AF3, POU2F1, POU2F2, POU2F3, POU4F1, POU5F2, POU6F1, PPA1, PPA2, PPAN, PPAN-P2RY11, PPARD, PPARG, PPARGC1B, PPAT, PPBPP2, PPCS, PPDPF, PPFIA1, PPFIA3, PPFIBP1, PPFIBP2,
PPIA, PPIB, PPIC, PPIF, PPIH, PPIL1, PPIL3, PPIL4, PPIL6, PPL, PPM1B, PPM1D, PPM1F, PPM1G, PPM1H, PPM1J, PPM1K, PPME1, PPOX, PPP1CA, PPP1CB, PPP1R12A, PPP1R12C, PPP1R14A, PPP1R14B,
PPP1R14C, PPP1R21, PPP1R26, PPP1R37, PPP1R3B, PPP1R3D, PPP1R3E, PPP1R42, PPP1R7, PPP1R9A, PPP1R9B, PPP2CA, PPP2CB, PPP2R1A, PPP2R2A, PPP2R3A, PPP2R5A, PPP2R5E, PPP3CA, PPP3CA-DT, PPP3CB, PPP3R1, PPP4C, PPP4R1, PPP4R1L,
PPP4R2, PPP4R3B, PPP5C, PPP6C, PPP6R2, PPP6R3, PPRC1, PPT1, PPY, PPY2P, PRAC2, PRADC1, PRAF2, PRAG1, PRAME, PRAP1, PRCC, PRCD, PRCP, PRDM1, PRDM10, PRDM10-DT, PRDM12, PRDM16, PRDM5,
PRDM6, PRDM8, PRDX1, PRDX2, PRDX3, PRDX5, PRDX6, PREB, PRELID1, PRELID2, PRELID3B, PRELP, PREP, PREPL, PRH1-PRR4, PRICKLE1, PRICKLE3, PRICKLE4, PRIM2, PRIMA1, PRIMPOL, PRKAA1, PRKAB1, PRKAB2, PRKAG1,
PRKAG2, PRKAR1A, PRKCA, PRKCD, PRKCE, PRKCG, PRKCH, PRKCI, PRKCQ, PRKCSH, PRKCZ, PRKD2, PRKDC, PRKRA, PRLR, PRMT1, PRMT2, PRMT2IP, PRMT3, PRMT5, PRMT7, PRND, PRNT, PROCA1, PROKR1,
PROM1, PRORSD1P, PROS1, PROSER1, PROSER2, PROX1, PRP4K, PRPF18, PRPF38A, PRPF38B, PRPF4, PRPF40A, PRPF40B, PRPF6, PRPH, PRPS1, PRPSAP1, PRR13, PRR14, PRR14L, PRR15, PRR18, PRR23B, PRR5, PRR5-ARHGAP8,
PRRC2C, PRRG2, PRRT1, PRRT4, PRSS12, PRSS22, PRSS23, PRSS27, PRSS30P, PRSS33, PRSS35, PRSS48, PRSS50, PRSS54, PRSS56, PRSS8, PRTFDC1, PRUNE1, PRXL2A, PRXL2C, PSAP, PSCA, PSD, PSD3, PSEN2,
PSENEN, PSG1, PSG10P, PSG11, PSG3, PSG5, PSG6, PSG9, PSMA1, PSMA3-AS1, PSMA4, PSMA7, PSMB3, PSMB4, PSMB5, PSMB7, PSMB8, PSMC3IP, PSMC4, PSMC5, PSMD1, PSMD10, PSMD11, PSMD12, PSMD13,
PSMD14, PSMD3, PSMD4, PSMD5, PSMD6, PSMD7, PSMD8, PSMD9, PSME1, PSME2, PSME3IP1, PSMF1, PSMG2, PSMG3, PSMG4, PSORS1C2, PSRC1, PSTK, PSTPIP2, PTBP1, PTBP3, PTCD1, PTCD2, PTCD3, PTDSS2,
PTEN, PTER, PTGES3, PTGIR, PTGIS, PTGR1, PTGR2, PTGS2, PTH1R, PTH2, PTH2R, PTHLH, PTK6, PTMA, PTMS, PTOV1, PTP4A1, PTP4A2, PTPA, PTPN1, PTPN11, PTPN14, PTPN18, PTPN23, PTPN4,
PTPN6, PTPN9, PTPRA, PTPRCAP, PTPRE, PTPRF, PTPRG, PTPRJ, PTPRK, PTPRM, PTPRN, PTPRN2, PTPRS, PTPRT, PTPRU, PTRHD1, PTTG1IP, PUDP, PUM2, PURA, PUS7, PUS7L, PUSL1, PVALEF, PVRIG,
PWP1, PWWP2A, PWWP2B, PXDC1, PXDNL, PXK, PXMP4, PXN, PXT1, PXYLP1, PYCARD, PYCR3, PYGB, PYGL, PYGO1, PYGO2, PYM1, PYROXD1, PYROXD2, PYY, PYY2, QDPR, QPCT, QPCTL, QPRT,
QRFP, QRICH1, QSER1, QSOX1, QTGAL, QTMAN, QTRT1, R3HCC1, R3HCC1L, R3HDM1, RAB10, RAB11A, RAB11FIP2, RAB11FIP3, RAB11FIP5, RAB12, RAB13, RAB14, RAB18, RAB1A, RAB1B, RAB20, RAB21, RAB22A, RAB23,
RAB24, RAB27A, RAB2B, RAB30, RAB31, RAB32, RAB33B, RAB39A, RAB39B, RAB3A, RAB3C, RAB3D, RAB3IP, RAB40C, RAB43, RAB4A, RAB5C, RAB5IF, RAB6A, RAB7A, RAB8A, RAB8B, RAB9A, RABAC1, RABEP1,
RABEP2, RABEPK, RABGAP1L, RABGEF1, RABGGTA, RABIF, RABL6, RAC3, RACK1, RAD1, RAD21, RAD21-AS1, RAD21L1, RAD23B, RAD51AP1, RAD51C, RAD51D, RAD51L3-RFFL, RAD52, RAD54B, RAD54L, RAD9A, RADIL, RADX, RAET1G,
RAET1K, RAI1, RAI14, RALA, RALB, RALGAPA1, RALGAPA2, RALGAPB, RALGDS, RALGPS1, RALGPS2, RAMP1, RAN, RANBP1, RANBP10, RANBP17, RANGAP1, RAP1GAP, RAP1GDS1, RAP2A, RAP2C, RAPGEF3, RAPGEF6, RAPGEFL1, RAPH1,
RARRES1, RARS1, RASA1, RASA2, RASAL1, RASAL2, RASD1, RASGEF1A, RASGEF1B, RASGEF1C, RASGRF2, RASGRP1, RASGRP2, RASIP1, RASL11A, RASL11B, RASSF3, RASSF4, RASSF5, RASSF6, RASSF7, RASSF8, RAVER1, RAVER2, RB1,
RB1CC1, RBAK, RBAK-RBAKDN, RBBP5, RBBP6, RBBP8, RBBP8NL, RBCK1, RBFA, RBIS, RBKS, RBL1, RBM10, RBM12, RBM12B, RBM12B-AS1, RBM15, RBM15B, RBM17, RBM18, RBM19, RBM22, RBM24, RBM25, RBM26,
RBM26-AS1, RBM3, RBM33, RBM34, RBM38, RBM39, RBM4, RBM43, RBM45, RBM46, RBM47, RBM48, RBM4B, RBM6, RBM7, RBM8A, RBMS1, RBMS3, RBPJ, RBPJL, RBSN, RCAN2, RCE1, RCHY1, RCOR1,
RCOR2, RCOR3, RDH10, RDH13, RDH5, RDX, REEP1, REEP4, REEP5, REEP6, REL, RELL2, RELN, RELT, REPIN1, REPS1, RERE, RERG, RESF1, RET, RETREG2, RETREG3, REV1, REX1BD, REXO1,
REXO2, REXO4, RFC2, RFC3, RFC5, RFESD, RFFL, RFK, RFPL3, RFT1, RFTN1, RFWD3, RFX6, RFX7, RFXANK, RGCC, RGL2, RGL3, RGMA, RGMB, RGPD5, RGPD8, RGS10, RGS19, RGS2,
RGS3, RGS4, RGS9, RGS9BP, RHBDD2, RHBDD3, RHBDF1, RHBDL3, RHCG, RHEBL1, RHNO1, RHOB, RHOBTB3, RHOC, RHOD, RHOF, RHOG, RHOJ, RHOQ, RHOT1, RHOT2, RHOV, RHPN2, RIBC2, RIC8B,
RICTOR, RIDA, RIF1, RIGI, RILP, RILPL1, RILPL2, RIMS1, RIMS3, RIMS4, RIN1, RIN2, RIN3, RINT1, RIOK1, RIOX2, RIPK4, RIPOR3, RIT1, RLIM, RMC1, RMDN1, RMRP, RNASE1, RNASE4,
RNASE7, RNASEH1, RNASEH2A, RND1, RND2, RND3, RNF10, RNF103, RNF11, RNF114, RNF121, RNF122, RNF123, RNF125, RNF126, RNF128, RNF138P1, RNF139, RNF141, RNF144A, RNF146, RNF149, RNF150, RNF152, RNF17,
RNF19B, RNF207, RNF208, RNF214, RNF215, RNF216, RNF216P1, RNF224, RNF24, RNF25, RNF31, RNF32, RNF32-DT, RNF38, RNF39, RNF41, RNF43, RNF44, RNF6, RNF7, RNFT1, RNFT2, RNGTT, RNH1, RNLS,
RNMT, RNPEP, RNU11, RNU12, RNU4ATAC, RNU5D-1, RNU5E-1, RO60, ROBO2, ROBO3, ROBO4, ROM1, ROMO1, ROR1, ROR2, RORA, RORC, RP9, RP9P, RPAP2, RPAP3, RPF2, RPGR, RPGRIP1L, RPIA,
RPL10, RPL10A, RPL10L, RPL11, RPL13, RPL13A, RPL13AP5, RPL15, RPL18, RPL18A, RPL22L1, RPL23A, RPL23AP82, RPL24, RPL26, RPL26L1, RPL27, RPL27A, RPL28, RPL3, RPL32, RPL32P3, RPL35, RPL36, RPL36A,
RPL36A-HNRNPH2, RPL36AL, RPL38, RPL39, RPL39L, RPL3L, RPL41, RPL5, RPL7, RPL7A, RPL7L1, RPL9, RPLP0, RPN2, RPP14, RPP25, RPP25L, RPP30, RPP40, RPRD1B, RPRD2, RPRM, RPRML, RPS10, RPS10-NUDT3,
RPS14, RPS15, RPS16, RPS19, RPS19BP1, RPS2, RPS20, RPS21, RPS23, RPS26, RPS29, RPS3, RPS3A, RPS4X, RPS5, RPS6KA1, RPS6KA2, RPS6KA5, RPS6KB1, RPS6KC1, RPS9, RPSA, RPTOR, RPUSD1, RPUSD2,
RPUSD4, RRAD, RRAGA, RRAGB, RRAGD, RRBP1, RREB1, RRH, RRM2, RRM2B, RRP1, RRP12, RRP15, RRP1B, RRP8, RRP9, RRS1, RSAD1, RSBN1L, RSF1, RSKR, RSL24D1, RSPH1, RSPH14, RSPH3,
RSPH4A, RSPH6A, RSPRY1, RSRP1, RSU1, RTCB, RTEL1, RTEL1-TNFRSF6B, RTF2, RTKN, RTKN2, RTL1, RTL10, RTL8A, RTL9, RTN3, RTN4, RTN4R, RTN4RL1, RTN4RL2, RTP3, RUBCN, RUBCNL, RUFY2, RUFY4,
RUNDC1, RUNDC3A, RUNX1T1, RUSC1-AS1, RUSC2, RUVBL2, RWDD1, RWDD2A, RWDD3, RWDD4, RXFP3, RXRA, RYBP, S100A1, S100A14, S100A6, S100P, S1PR2, SAA3P, SAAL1, SAC3D1, SACK1D, SACK1H, SAE1, SAFB,
SAFB2, SALL4, SAMD1, SAMD10, SAMD11, SAMD15, SAMD3, SAMD4A, SAMD4B, SAMD5, SAMD8, SAMHD1, SAP130, SAP25, SAP30, SAPCD2, SAR1B, SARAF, SARM1, SARS2, SAT1, SATB2, SAV1, SAXO4, SAXO5,
SAYSD1, SBDS, SBDSP1, SBF1, SC5D, SCAF11, SCAF4, SCAF8, SCAI, SCAMP1, SCAND1, SCAP, SCARA5, SCARB1, SCARF2, SCARNA11, SCARNA16, SCARNA2, SCARNA20, SCCPDH, SCD, SCG2, SCGB1C1, SCGB2A1, SCGB2A2,
SCMH1, SCML2, SCN2A, SCN3A, SCN3B, SCN5A, SCN8A, SCN9A, SCNM1, SCNN1A, SCNN1G, SCO1, SCO2, SCRIB, SCRN1, SCRN2, SCRN3, SCUBE2, SDC1, SDC2, SDCBP, SDF2, SDF2L1, SDF4, SDHA,
SDHAF1, SDHAF2, SDHAF3, SDHAP1, SDHAP3, SDHB, SDHC, SDHD, SDK1, SDK2, SDR16C5, SDR39U1, SDS, SEBOX, SEC13, SEC14L1, SEC14L5, SEC22A, SEC22C, SEC23A, SEC24B, SEC24B-AS1, SEC24C, SEC31A, SEC31B,
SEC61A2, SEC61B, SEC62, SECISBP2, SECISBP2L, SECTM1, SEH1L, SEL1L3, SELENOI, SELENOM, SELENOS, SELENOT, SELENOV, SELL, SEMA3B, SEMA3C, SEMA3E, SEMA3F, SEMA3G, SEMA4C, SEMA4G, SEMA5A, SEMA5B, SEMA6A, SEMA6B,
SEMA6C, SENP1, SENP3, SENP3-EIF4A1, SENP5, SENP6, SEPHS1, SEPHS2, SEPT5-GP1BB, SEPTIN10, SEPTIN11, SEPTIN12, SEPTIN2, SEPTIN4, SEPTIN6, SEPTIN7, SEPTIN7P2, SEPTIN7P9, SEPTIN9, SERBP1, SERF2, SERGEF, SERHL2, SERINC3, SERINC4,
SERP1, SERPINA10, SERPINA11, SERPINA12, SERPINA7, SERPINB1, SERPIND1, SERPINE1, SERPINE2, SERPINH1, SERPINI1, SERTAD1, SERTAD2, SERTAD3, SESN1, SESN3, SET, SETBP1, SETD1A, SETD2, SETD3, SETD6, SETD7, SETDB1, SETDB2
